Organism: Mus musculus
Source: miEAA, miRTarBase mature

microRNAs (19):
mmu-miR-135a-5p, mmu-miR-135b-5p, mmu-miR-3097-3p, mmu-miR-329-3p, mmu-miR-335-3p, mmu-miR-3473c, mmu-miR-3473d, mmu-miR-362-3p, mmu-miR-363-5p, mmu-miR-466i-3p, mmu-miR-501-5p, mmu-miR-5110, mmu-miR-590-3p, mmu-miR-668-3p, mmu-miR-674-5p, mmu-miR-717, mmu-miR-762, mmu-miR-7a-5p, mmu-miR-7b-5p

microRNA set: Nup133
